Disease: alpha-2-plasmin inhibitor deficiency
Species: Xenopus laevis
Database: Alliance of Genome Resources disease annotations
Description: A hemorrhagic disease that has material basis in mutation in the PLI gene. It is characterized by a hemorrhagic tendency presenting from childhood with prolonged bleeding and ecchymoses following minor trauma and spontaneous bleeding episodes.
Identifier: DOID:0060601
Synonyms: antiplasmin deficiency; anti-plasmin deficiency, congenital; antiplasmin deficiency, congenital; plasmin inhibitor deficiency; SERPINF2-related condition
Parent terms: is a autosomal recessive disease; is a hemorrhagic disease
Evidence codes: IEA electronic annotation

Associated genes (2):
- serpinf2.L (serpin peptidase inhibitor, clade F (alpha-2 antiplasmin, pigment epithelium derived factor), member 2 L homeolog): implicated via orthology, IEA based on SERPINF2 (Hsa)
- serpinf2.S (serpin peptidase inhibitor, clade F (alpha-2 antiplasmin, pigment epithelium derived factor), member 2 S homeolog): implicated via orthology, IEA based on SERPINF2 (Hsa)
